ANKRD20A11P (Homo sapiens): relations recorded in MSigDB transcription factor motif sets

ANKRD20A11P has its expression controlled by BPTF; REPIN1.